CREB3L1 (cAMP responsive element binding protein 3 like 1)
Homo sapiens, ChEA3 tissue library, cervix

Content: genes co-expressed with the factor in samples of this tissue

Co-expressed genes (300):
KLHL38, MT-ND1, CHIAP1, HPRT1P3, RP11-23B5.2, RP11-107G24.3, RP11-510M2.4, RP11-351I24.3, GAPDHP16, CICP17, AP000351.13, CRYGC, RPSAP22, AC012078.2, AP000344.4, ATOH1, KRT18P58, RP11-7G12.2, DGAT2L7P, RP11-655M14.14, XXCOS-LUCA11.5, API5P1, SPANXB1, BRI3P1, HMGN1P3,
RP11-318C24.1, OR2B7P, GRAMD4P8, ECEL1P2, SLC25A6P4, TMEM151B, AC091180.1, RP11-20D14.4, AC006355.3, ZFP57, RP11-152F13.10, RP11-670E13.3, GPR25, PVRIG2P, RAD51L3-RFFL, RP5-972B16.2, SERBP1P6, SPEM2, RP11-19G24.2, AC012354.8, RPL26P30, ENPP7P6, MRPL57P3, SDHCP2, RP1-159A19.3,
SERPINC1, MARK2P6, ASS1P12, SLC6A19, CBFA2T3, RP11-19N8.2, HMGN1P12, AF186192.5, ZNF296, HEY2, ZNF676, RP11-187C18.4, RTN4RL1, DHRSX, SAPCD2P3, RP11-114H7.1, AKAP8P1, BPIFA4P, CPLX1, RPRM, TLX3, BTN1A1, SNCG, NHLH1, FAM174C,
AC005559.3, RTN4RL2, RP11-178L8.4, ATP6V0C, PSMC1P3, SPATA3, RP6-218J18.2, PRRX2, CBX8, RP11-80H5.5, VN1R42P, RTN4R, EIF3LP3, RP11-511H9.3, BCRP7, DGKZP1, CCNP, HMGN2P7, ALLC, ERICH4, IRX3, ZNF777, TRGV9, GS1-304P7.2, CTB-54O9.9,
RPS26P8, BARX1, KCNK7, CACNB2, ISL2, CYB5R3, RP5-875H3.2, RP11-684B2.3, RPS26P31, LLNLR-304A6.2, EIF4EBP1P1, PRG2, RP1-179P9.3, DRD4, RP4-559A3.7, NYX, TFPT, DMRTC2, CSAG4, RP5-862P8.3, UBQLN4P1, GNG13, PIP5K1P1, MPRIPP1, KLF18,
CYP2A7, GLYATL3, RP4-612B18.3, RP11-77K12.1, RAB3IL1, PIK3R2, PCDHGB1, RP11-540D14.8, RPS15, GET3, BCL9, TESK1, RP3-355L5.3, SAP25, TBX3, MMP15, MAGEB6, CYP2A6, EIF4A1P7, DLX3, EIF4BP6, OR10A3, CXXC1, RPS26P15, GALR2,
EFNA2, CCDC107, RPS26P47, RP1-169K13.3, NICOL1, RP11-485M7.1, MAPK4, CLPTM1, SPATC1L, GDPD4, AMIGO3, IGHVII-44-2, FOXL2, GRINA, RAB5C, DUSP8, XXBAC-B562F10.12, RP5-874C20.8, PPP1R14A, SGCA, HMGN1P15, ATOH8, OAF, RP11-927P21.4, ALKBH7,
RP11-321N4.5, RTL8C, SOX18, CCDC166, PLK5, NKD2, LRFN1, CTD-2224J9.8, EIF3LP2, SLC25A6, SPDEF, DDX54, RANBP3, CTAG2, CBX4, CCDC102A, OTX1, RP11-471L13.3, CSAG1, SYT10, ZNF628, ZNF428, HUS1B, ISM1, AL034550.1,
EIF4A3, RP11-342M3.2, SLC39A3, CD79B, RHOV, TRIM6-TRIM34, ANKRD26P1, PAK4, AC129492.1, SDF2L1, RNF126, VASN, PHF23, SART1, HECTD3, ROR2, ABCC11, RPS2P35, GJD3, GPER1, MYL11, ARHGDIA, LDB1, ATP5F1D, CFL1P2,
GADD45GIP1, NINJ1, FOXA1, FGFRL1, KMT5AP1, AC112497.1, CTU1, SHANK3, FOXO6, GPX4, P2RY11, NKX2-1, LYPD3, LTBR, SERPINH1, POLRMTP1, ZBED1, ATN1, CTAG1B, GDPD3, BICRA, CCDC124, H1-9P, RP11-831H9.11, NR1H2,
CTXN1, LATS2, FDXR, POLR2F, ERF, CEBPD, AC006011.4, CHIA, FZD2, GTF2F1, MRPS34, GSK3A, RP4-613B23.5, AC009299.5, MLF2, CACNG3, CHRNE, KRTAP5-1, POLR2L, RP11-235E17.5, TRIM26, MAMLD1, LRIT3, C19orf53, CHCHD6,
FSCN1, GFY, USP2, CTD-2134P3.2, RP5-1061H20.3, KEAP1, ERG, WBP2, GAL3ST2, POLDIP3, AC003006.7, ZNF574, LRRC26, CTD-2550O8.5, GATA5, RP5-1142J19.2, CCDC85B, IGLVIVOR22-2, SLC25A22, MRPL4, PAF1, DNAJB8, RAP2CP1, KCNG2, TMEM89
